Organism: Homo sapiens
Source: Human Phenotype Ontology gene annotations

Genes with this phenotype in their diseases (2):
- ABCA4 (ATP binding cassette subfamily A member 4): severe early-childhood-onset retinal dystrophy (OMIM:248200, 52/162)
- CACNA1F (calcium voltage-gated channel subunit alpha1 F): congenital stationary night blindness 2A (OMIM:300071)

Phenotype: Abnormal amplitude of light-adapted flicker electroretinogram
Identifier: HP:0030479
Parent terms: is a Abnormal light-adapted flicker electroretinogram
